Organism: Homo sapiens
Source: ChEA3 tissue library, circulatory
Content: genes co-expressed with the factor in samples of this tissue

Co-expressed genes (300):
CTB-159G17.4, AC005086.3, ADCY9, EML2, NMNAT1, SLC7A5P2, RP11-98J23.2, EIF1AD, SLC1A6, RP11-486G15.1, RTL1, H4C8, RXFP4, RP11-506H20.2, RAB37, RAB5CP1, VPS50, AC127070.1, AP004289.1, RPS3P2, NTN3, MAPK9, MIB1, LGR6, RP11-439M15.1,
RAP2A, ACOX1, NDUFA9P1, AC003989.4, ZNF805, GPR137C, TMX2P1, H4C2, GLRX5, CH17-39B16.2, TAS1R3, NDUFB4P1, B3GALNT2, RBM15, DNM1P47, RP11-60E8.4, RP11-603K19.1, RP11-180P8.5, ZNF460, ENPP7P1, AC108059.4, RP11-235P11.1, ELOBP4, RP11-176H8.1, PLEKHG6,
CTBP2P8, AC007312.3, H2AC20, EFCAB12, AKR1E2, PHB1P12, GPR79P, CAND1, ZSWIM1, KLHL11, RP11-5N19.3, RP11-491H9.3, RP11-169K17.2, RP11-476I15.5, MRPS16P3, CCL16, RP11-293K19.1, OR2A1, RBSN, ZZZ3, RP11-673D15.8, CTD-2547E10.3, RP11-613M10.8, FBXO21, SAMD11P1,
RP11-17E4.1, SLC35F5, HECTD1, KDM5A, AC124312.1, RELL1, PARG, INVS, RP11-239C9.1, HMGN2P35, PPEF2, AC012362.3, TAS2R50, FAM106DP, AC130709.1, ZMAT5, ZNF772, EIF4A2, NBAS, RP11-689J19.1, ZNF484, RP11-175B9.2, LDHAL6B, RP11-214J9.1, H2AC6,
RBM22P4, PPP1R1AP1, AIG1, KRT18P31, RP11-357G3.1, ZNF845, ZFX, RP11-767L7.2, ZNF407, OR2C3, UBE2CP1, SOCS6, ATP6V1A, ZNF451, RPS29P22, PHB1P2, ANKRD30BL, RNF19A, ZNF557, AC006195.2, FBXW7, RIMKLBP2, COX5BP3, RPL23AP36, IFT172,
AP004290.1, FP325331.1, PRELID1P3, AF196972.3, TAS2R46, AC012066.1, PHB1P6, TRIM35, ACTG1P10, GALK2, AMFR, RBM14-RBM4, RPS2P44, RCVRN, ALDH8A1, RP11-359B20.1, CCNJP2, CEP192, H4C5, CTB-152G17.5, RP11-209D20.2, H2AC19, SLC35E2A, AC003989.3, POMK,
KRT18P61, RP11-674I16.1, TAS2R43, EIF4B, CSNK1G2P1, NUTF2P5, RP11-797J4.1, USP17L11, DPYD, APELA, SUMO2P14, SMG1P6, BIRC6, ARHGAP12, SMARCE1P1, MARCKSL1P1, AF131215.1, RGPD5, TNPO1P1, TAS2R19, RP11-224O19.4, RP1-34B20.21, AC096949.1, FTH1P25, ATR,
DUTP7, TRAPPC8, PRMT1P1, RP11-635N19.2, RPL26P35, RP11-1070B7.3, SOX1, UBR2, RP11-170L3.4, RGS9, CTB-20D2.1, SPTBN1, NKX2-3, RIMBP3, ZNF417, SKIC3, AIG1P1, ARFGEF2, PPP6R3, PTPN2P2, RPL7AP2, RP5-979D14.1, PRDX2P3, RP11-113D6.10, AC006994.1,
SNX29P1, INPP4A, RP11-568G11.5, ATP6V1G1P6, E2F3P2, ELOA3BP, QRSL1P2, BNIP2, RP11-545M17.2, ZNF252P, H4C4, MRPS6P2, KLHL36, RP11-231C14.6, OR6L2P, RP11-15E18.5, LSM1P1, OR7E13P, ANKRD28, RPL12P20, ZBTB11, DOP1A, RP11-631M21.7, WDFY1, BOD1P1,
AC012314.19, MDN1, POFUT3, ERCC6L2, WDR7, RP11-106E7.1, DCUN1D3, TAF1, RP11-174F8.1, GLUD1, AC092835.2, SLC25A39P1, BICD2, HBS1L, RP11-252A24.2, RP11-757O6.7, ENPP7P12, RP11-809N8.6, APPBP2, FRRS1, RLIM, RP3-455E7.1, PAFAH1B2, EXOC8, ASCC3,
ZNF124, RP11-95I19.2, ZNF623, LRBA, SBNO1, AC109631.1, FLYWCH1P1, SLC2A3P1, HCFC2, RPL12P31, CTD-2522E6.4, CCN5, TOGARAM1, YBX1P7, PHB1P21, RPEP3, OR2B7P, ZNF148, RP11-216N14.7, CYP51A1P3, CTD-2342N23.2, CLEC2A, PRDX2P1, H2BC26, LETM1,
UBE2Q2P4Y, UBE2Q2P5Y, OR1N1, AC092718.1, RP11-458D21.5, GOLGA3, ZFYVE9, RP3-354N19.1, PRR13P1, CRK, RP11-379P1.4, RP11-1236K1.8, RPSAP6, CDON, RP11-521A24.1, SSX13P, RP11-155N3.4, RP11-228G3.1, AP000457.2, HMGN2P38, ZNF525, HMGN1P12, EIF3KP1, RP11-956A19.1, EXOC4

Transcription factor: ZNF75A (zinc finger protein 75A)
